# Iron accumulation in brain

Organism: Homo sapiens
Source: Human Phenotype Ontology gene annotations

An abnormal build up of iron (Fe) in brain tissue.

Genes with this phenotype in their diseases (9):
- CP (ceruloplasmin): Aceruloplasminemia (ORPHA:48818, occasional)
- CRAT (carnitine O-acetyltransferase): neurodegeneration with brain iron accumulation 8 (OMIM:617917, 1/1)
- FTH1 (ferritin heavy chain 1): neurodegeneration with brain iron accumulation 9 (OMIM:620669, 4/4)
- FTL (ferritin light chain): Neuroferritinopathy (ORPHA:157846, very frequent)
- PANK2 (pantothenate kinase 2): Classic pantothenate kinase-associated neurodegeneration (ORPHA:216866, frequent)
- PLA2G6 (phospholipase A2 group VI): PLA2G6-related neurodegeneration, adult-onset (ORPHA:199351, occasional); neurodegeneration with brain iron accumulation 2A (OMIM:256600, 7/7); PLA2G6-related neurodegeneration, infantile-onset (ORPHA:35069, frequent)
- REPS1 (RALBP1 associated Eps domain containing 1): neurodegeneration with brain iron accumulation 7 (OMIM:617916, 2/2)
- VPS13A (vacuolar protein sorting 13 homolog A): Choreoacanthocytosis (ORPHA:2388, very rare)
- WDR45 (WD repeat domain 45): neurodegeneration with brain iron accumulation 5 (OMIM:300894, 5/5); Beta-propeller protein-associated neurodegeneration (ORPHA:329284, frequent)

Genes in whose patients this phenotype was looked for and not seen (1):
- GTPBP2 (GTP binding protein 2): Jaberi-Elahi syndrome (OMIM:617988, 0/1)

Further genes annotated to more specific terms (7):
C19orf12, COASY, DLAT, FA2H, NUDT2, TBCE, VPS41

Identifier: HP:0012675
Synonyms: Brain iron deposition
Parent terms: is a Abnormal brain morphology
Child terms with annotated genes: Eye of the tiger anomaly of globus pallidus (10); Iron accumulation in substantia nigra (4)
